Organism: Homo sapiens
Source: Enrichr library GO Biological Process 2026
Set type: genes annotated to a Gene Ontology biological process
Resource: http://www.geneontology.org/

Genes (9):
- ITGA6 (integrin subunit alpha 6)
- COL1A2 (collagen type I alpha 2 chain)
- CDSN (corneodesmosin)
- ERRFI1 (ERBB receptor feedback inhibitor 1)
- ABCA12 (ATP binding cassette subfamily A member 12)
- COL1A1 (collagen type I alpha 1 chain)
- AHDC1 (AT-hook DNA binding motif containing 1)
- VPS33B (VPS33B late endosome and lysosome associated)
- ITGB4 (integrin subunit beta 4)

Gene set: Skin Morphogenesis (GO:0043589)
